transcription coactivator binding
Homo sapiens, Harmonizome dataset GO Molecular Function Annotations 2023

Interacting selectively and non-covalently with a transcription coactivator, any protein involved in positive regulation of transcription via protein-protein interactions with transcription factors and other proteins that positively regulate transcription. Transcription coactivators do not bind DNA directly, but rather mediate protein-protein interactions between activating transcription factors and the basal transcription machinery. (Gene Ontology, GO_0001223)

Link: http://amigo.geneontology.org/amigo/term/GO:0001223
Set type: molecular function
Association: gene-molecular function associations from curated gene annotations
Measurement: association by literature curation

Genes (35):
AHR, AKR1B1, ATF7, CCNT2, CDK9, CIT, CREBBP, EP300, EPAS1, ESR1, FLYWCH1, GATA6, HAND2, HIF1A, MED1, MED6, MED9, PGR, PPARD, RARA, RELA, RORA, RPL17, SMAD3, SMAD4,
STAT1, STAT6, TEAD2, TERT, THRB, TRERF1, VGLL4, ZBTB17, ZBTB49, ZBTB8A
